Organism: Arabidopsis thaliana
Source: Plant Cistrome DAP-seq (O'Malley et al. 2016)
Assay: DAP-seq on native, methylated leaf genomic DNA
Peaks: 697
Target rule: peak summit from 1,000 bp upstream to 200 bp downstream of the gene start

Genes with a peak near their start (249):
ABCE3, ACA8, AGT2, AGT3, AIR9, AKR2, APG10, ASL9, AT1G03810, AT1G05060, AT1G06030, AT1G07310, AT1G08870, AT1G08890, AT1G09520, AT1G11540, AT1G11740, AT1G12800, AT1G12960, AT1G13610, AT1G19680, AT1G27135, AT1G27880, AT1G29960, AT1G30630,
AT1G33330, AT1G36980, AT1G43580, AT1G45160, AT1G45165, AT1G47497, AT1G53530, AT1G53950, AT1G54680, AT1G60720, AT1G60750, AT1G63240, AT1G64107, AT1G64430, AT1G65020, AT1G65030, AT1G66245, AT1G68200, AT1G70790, AT1G72160, AT1G72170, AT1G72740, AT1G72950, AT1G73050, AT1G74330,
AT1G79660, AT2G01023, AT2G02061, AT2G03410, AT2G07687, AT2G14878, AT2G17650, AT2G19630, AT2G21780, AT2G22201, AT2G23321, AT2G25830, AT2G29500, AT2G29510, AT2G30362, AT2G32040, AT2G35450, AT2G35460, AT2G36240, AT2G40450, AT2G42990, AT2G43871, AT2G44940, AT3G01160, AT3G01170,
AT3G01435, AT3G02650, AT3G04350, AT3G05570, AT3G07300, AT3G08030, AT3G09980, AT3G10585, AT3G14390, AT3G15520, AT3G16117, AT3G21371, AT3G21380, AT3G21610, AT3G25610, AT3G41761, AT3G44150, AT3G45460, AT3G45880, AT3G48490, AT3G49370, AT3G52730, AT3G54085, AT3G54250, AT3G58530,
AT3G59300, AT3G60200, AT3G61010, AT3G61280, AT3G61560, AT4G00890, AT4G02760, AT4G05070, AT4G09750, AT4G10010, AT4G11870, AT4G14385, AT4G14390, AT4G15640, AT4G15650, AT4G16190, AT4G18460, AT4G18465, AT4G18680, AT4G18692, AT4G22090, AT4G24090, AT4G25770, AT4G29030, AT4G30310,
AT4G31020, AT4G31830, AT5G01910, AT5G02570, AT5G02890, AT5G04000, AT5G05370, AT5G07950, AT5G13950, AT5G14720, AT5G15060, AT5G15070, AT5G15190, AT5G18320, AT5G18340, AT5G23130, AT5G27970, AT5G37930, AT5G40410, AT5G41020, AT5G44540, AT5G47180, AT5G47540, AT5G48970, AT5G48980,
AT5G49640, AT5G52420, AT5G61490, AT5G61630, AT5G61680, AT5G62065, AT5G62370, AT5G64572, AT5G64730, AT5G65615, ATMPK8, ATSERAT3;1, ATXR2, BARD1, BGAL14, BGLU19, BSK10, Cand7, CLC-E, CLPP6, CPISCA, E2F1, EC1.5, ELF9, emb1513,
EPF1, ERF10, EXO70B2, EXP3, FACE2, FBS4, FLA20, GATA1, GATA17, GCL2, GCN2, GH9B14, GPAT3, GTE7, HDA18, IBS1, IDH-III, IMD3, IQD27, J11, LBD11, LBD4, LHB1B1, LHT7, LOH1,
LPA3, LpxB, LSP1, MAP70-2, MAPKKK15, MAPKKK18, MDAR6, MSR2, MT2B, NF-YC1, NHL3, NP1, NUDT21, OTP85, OVA4, PDE312, PDIL1-6, PGL34, PHT3;3, PMSR1, PREP2, PRF1, PRF3, PRMT10, PRP40C,
PRS3, PSAD-1, PSB27, PYL7, RAD23B, RLK902, RS2Z32, SERAT3;2, SETH5, SHA, SHW1, SIP1, SLP1, SOS5, STN8, SUA, SUVH4, TEL2, TIM23-2, TIM9, TIR1, UBQ4, WRKY29, ZAT7

Regulon: LBD13 binding targets
Family: LOBAS2
Product: LOB domain-containing protein 13
GEO sample: GSM1925383
